# site of polarized growth

Organism: Danio rerio
Source: Gene Ontology annotations
Aspect: cellular component
Evidence codes: IBA biological aspect of ancestor

Any part of a cell where non-isotropic growth takes place.

Genes annotated directly (2):
- dbnlb (drebrin like b): is active in, IBA
- si:dkey-40c11.2 (si:dkey-40c11.2): is active in, IBA

Further genes annotated to more specific terms (38):
abitram, apc, cdk5r1b, cpeb4a, cyth2, dbn1, dpysl3, elavl4, exoc4, fkbp15a, fkbp15b, flrt3, fscn1b, gap43, igf2bp1, kif21b, l1cama, l1camb, lamp5, mapk8ip3, myo10l1, myo10l3, myo9aa, myo9ab, nfasca,
nrcama, nrcamb, palld, pi4k2a, ptprda, shtn1, si:dkeyp-92c9.2, snphb, stmn2a, tenm2a, tenm2b, whrna, zfyve27

Identifier: GO:0030427
Parent terms: is a cellular anatomical structure
Child terms with annotated genes: growth cone (37); growing cell tip (1)
